NAC101 (AT5G62380) (part 2 of 4)
Arabidopsis thaliana, AGRIS AtRegNet

DAP-seq targets, PMID 27203113, continued:
AT2G47250, AT5G42830, AT1G35350, AT3G30718, AT4G03876, TLP5, AT2G29860, UPS1, AT3G19610, UNE12, AT2G04170, AT1G24220, MBD7, AT5G01030, JAZ7, AT5G46580, AT3G42711, PP2-A8, KLCR1, RGP2, RR20, AT4G33040, AT5G53770, CHIL, PP2-A7,
RAB7A, AT2G05910, AT2G28870, AT2G01667, AT1G12855, AT5G62240, MAN1, PI-4KBETA2, AT5G60530, AT4G18180, AT3G21470, ERA1, PAS2, AT3G57800, AT3G42910, AT3G50295, AT5G62200, AT4G21700, AT1G36732, BZIP49, PLC8, UGT73C6, AT1G64290, M17, AT5G53380,
AT5G41110, ATRPAC42, AT4G01490, AT1G11200, AT4G38080, ARF15, AT1G50575, AT5G37430, AT5G39995, AT2G16367, ALDH3F1, AT2G34730, UGT73D1, UGT74E2, AT1G29640, HKT1, OFP4, AT5G17500, AT1G40470, SCN1, AT5G07170, AT2G25565, AT5G40690, IQD19, AT5G22180,
ARI10, MLP168, AMR1, ABCB7, CWINV5, AT3G04750, AT2G28507, AT5G23890, CYP76C3, AT1G67856, AT2G34300, AT1G31030, FLA14, AT1G75730, AT3G59240, AT3G23060, AGD15, ASPGA1, ATPXG2, AT1G42420, CYP702A4P, AT2G22080, AT1G14970, AT3G27450, AT4G26375,
AT5G37200, AT3G58720, UGT74D1, TLP-3, AT2G47310, AT3G59890, AT4G37170, AT4G10400, AT4G20200, AT5G49920, SPL4, AK-HSDH I, AT1G23410, PKR2, YUC9, AT5G28280, ATIM, AT5G41550, AT5G16360, CPK24, LHT2, CEL3, AT2G32550, J8, ABCG19,
AT5G50170, MDHAR, LOG2, AT3G32893, AT1G29200, AT2G34240, AT3G31367, LIF2, AT2G13274, AT1G62650, AT3G06150, DGR2, AT5G24775, A7, AT3G33181, PTAC6, AT3G54940, AT4G22940, AT1G61575, AT3G15450, AT2G45820, AT3G06330, AT5G28525, CPK16, AT4G25260,
AT2G37660, AT5G08090, GulLO6, AT3G11130, FRUCT5, AT2G14510, LTP4, AT2G19410, AT5G20440, AT5G66260, CESA2, GLYI8, NRPE3B, MAPKKK17, CYP707A4, AT5G36270, AT4G13730, AT4G23915, UGE5, AT2G04810, AT5G27900, PLAT3, AGP5, AT1G62840, COBL1,
AT2G42450, AT2G33190, SQE3, CRK40, AT2G23450, AT5G14602, AT2G32970, EXT13, AT3G62870, CSLA14, AT4G08450, GIK, NAC075, AGD1, AT1G26860, AFO, AT5G38386, AT5G03380, LBD15, AT4G31020, FAO3, LAC12, AT1G54220, AT2G24800, ABCG35,
IQD10, NDL3, AT5G54040, HSFB4, AT2G06920, FRO3, CPSF100, AT5G25585, HMA3, CSK, TTL1, AT3G14517, AT5G44770, AT1G65230, AT4G27052, AT1G75060, AT5G01380, AT1G19810, SPPL5, RHL1, CDSP32, VLN2, AT3G26486, SOB5, STY17,
AT2G01220, AT5G62865, AT3G11350, AT4G39140, RIC3, ROPGEF4, AT5G60615, AT1G57810, AT3G42313, CTF2B, AT3G30335, sks4, HDA7, AT1G63410, AT5G57720, AT5G26250, AT2G30830, AT5G63700, AT4G25550, AT1G69910, AT5G50230, AT2G41473, hemf2, AT1G18810, PRA8,
AT3G18900, ABCC14, NAC058, RPK2, AT4G16745, AT3G01880, VHA-E2, AT1G40104, AT5G54850, AT1G64270, GSTU18, AT4G10520, AT5G25955, AT5G53010, TUA2, RER1B, AT5G22660, AT3G15350, AT3G44970, RALFL5, GSTU6, SBT3.3, RLP37, ARO4, AT2G19060,
AT1G53050, AT3G43770, AT2G01023, AT2G17556, AT4G15060, AGL87, AT4G14500, AT1G15850, AT1G50120, AT2G40116, EMB1025, PMSR4, AT5G64342, SPS2, AT1G20750, AT3G47020, AT1G01080, PCNA2, AT1G42580, AT5G21030, AT5G35730, SCY1, AT5G62065, AT2G02520, CYP81D8,
ASAT1, AT3G26140, WRKY27, AT4G02005, CYP94C1, ROPGEF9, MEF18, CRK8, AT5G58830, MYB76, emb2734, AT1G51580, AT3G49810, GOA, AT3G28600, AT5G16880, SETH1, AT4G11655, AT1G11330, AT5G34945, AT5G26600, AT1G56230, AT1G11915, TAF15b, AT5G12100,
AT1G75800, AT1G32160, AT1G64620, CEN2, CYP705A4, AT5G39471, AT5G32072, AT3G50376, SBP3, CYP707A2, AT5G53895, AT1G29100, IMD1, KCS5, PUM9, AT5G41710, AT3G11673, AT2G25220, AT1G58122, AT3G45820, VSR4, AT1G71940, AT3G23510, TPP, CHX24,
AT3G29680, AT4G22754, DRH1, AT3G45510, AT5G14910, AT5G41310, AGL50, CDKC;1, AT1G60590, ALN, AT5G06450, AT5G24890, MIOX5, TET14, AT1G58245, LIS, AT1G07560, AT5G54145, AT1G32680, AT5G34867, AT3G24615, AT2G36780, AT4G10910, SRS5, AT1G49975,
EMB3135, AT5G44310, AT1G75590, CYP87A2, AT4G33290, AT3G05910, AT5G35860, AT4G19095, RTFL19, AT3G47180, AT2G05812, UCN, AT1G77940, AT3G24240, AT4G24265, AT1G57770, RVE8, TTL, AtPOT1a, AT4G06529, CYP71B33, AT1G71710, AT2G18900, AT1G08800, CPK29,
ABCB9, AT5G59110, AS2, AT2G40745, AT2G40350, STI, AT5G29560, AT4G13615, AT5G12050, SIG4, CYP71B32, MSL4, AT5G56890, ESK1, MAP18, SEC1A, AT3G61310, AT1G01540, TRZ1, AT5G28935, AT2G37730, AT5G20760, AT5G44416, AT1G47278, AT2G27505,
AT4G28650, AT5G66830, AT1G67310, CBF2, A/N-InvF, AT1G23520, UGT85A4, SCPL7, AT4G40080, TBL31, AT4G30650, AT3G06640, TCH4, AT4G15590, AT5G16500, GSL11, SRC2, IDA, AT4G14730, AT4G22900, AT5G57340, AT5G45210, AT3G43431, AT4G00752, AT3G28510,
AT1G80150, AT3G60090, AT2G15580, NDA2, AT3G24580, AT2G43740, CEP3, GDPD2, AT1G67020, UFO, UBQ11, AT2G23700, AT1G47625, AT5G27850, AT3G16370, AT5G21080, AT1G51355, AT1G05020, XLG1, BGLU28, MORF4, AT3G56790, AT2G41150, SRF4, AT3G04050,
AT3G28412, AT1G22460, AT1G28160, AT5G67455, AT3G26260, AT5G25840, AT3G56891, AT3G13980, AT4G08107, AT1G33813, AT3G06390, IAA31, AT5G20060, AT2G05020, AT1G02630, AT3G57580, AT1G16940, WRKY11, AT1G07710, AT3G44096, SEC10, AT1G24575, RAN1, EPR1, AT4G27290,
AO1, AT3G50400, AT3G48840, BGLU1, AT3G27220, AT5G37320, AT3G10590, AT5G45190, CYP81D6, AT4G08090, AT5G32112, AT3G11405, BOA, AT1G66820, AT5G25102, SEOa, SBT1.3, CLL2, SAUR20, AT3G53065, AT1G74640, KOR2, CRK25, AT4G02870, AT1G73350,
sks15, AT3G06470, AT4G32340, AT2G15045, AT1G31530, ATMS1, AT5G40450, AT2G12325, AT4G18335, DOGT1, LCR, AT2G44220, AtIPCS1, FAC19, CNGC16, PA2, AT3G61490, SOS3, AT3G02125, RRA2, AT1G51440, AT4G30330, MYB16, FAR8, AT1G37113,
AT1G20530, GH9B16, AT3G23175, AT3G44060, AT1G09370, AT5G61550, AT2G32235, AT2G45090, PUM18, TRM15, RRC1, ABCC6, AT1G01240, AT4G19400, AT5G41800, AT4G14530, AT5G46640, ATG18B, AT4G32080, LCR11, CHX17, BCCP2, CAK4, AT5G50890, SAE2,
AT2G18150, AT5G45840, AT5G61570, AT5G61720, ABS2, AT5G38344, AT3G52490, YUC4, AT1G80360, EDA35, AT3G11490, AT3G51090, PLL1, VIIIA, EMB2279, AT2G06500, CKB4, AT1G18610, CYP71B34, AT5G54206, AT3G21755, AT1G49470, AT4G39290, AT3G54290, AT1G10090,
AT3G55720, AT5G67220, AT5G12260, AT5G55856, DJ1F, AT1G48400, LAF1, AT5G07640, AK-HSDH II, AT4G29710, AT2G10600, AT5G40750, AT4G16230, HTA13, AGP19, AT4G01575, NAC064, AT1G66430, AT1G31319, AT1G21510, AT4G29440, AT5G12090, AT4G29690, AT5G50345, AT5G04010,
AT1G32980, SQS2, AT5G25040, AT2G44230, AT3G13130, ARI16, AT5G28210, AT5G14995, AT5G02000, AT1G01130, AT2G33430, AT2G16710, AT3G28790, AT3G29110, NFD3, AT1G50730, RWA3, AT3G11385, RLM1, AT1G75290, AT1G62520, AT5G48175, AT1G61740, AT2G46493, AT4G20095,
AT2G44070, AT3G06990, AT5G58980, WRKY20, AT3G13700, AT2G34060, AT3G03270, TOPP6, AT5G59070, NF-YA7, AT5G10290, AT5G59190, NAC6, AT5G61280, RHD1, PHT2;1, AT5G13920, AT5G19860, PIP5K9, AT2G19220, AT2G29070, AT3G30716, AT3G62650, AT3G42178, AT1G76870,
AT3G45850, AT3G48510, ABO5, EXPA6, AT2G20350, RIP5, PRA1.F1, AT3G11300, AT1G22570, AT3G54200, KT2/3, BAM6, ASPG1, AT4G15790, AT2G04675, AT3G48240, AT2G38380, AT1G10610, AT3G47190, AT2G03970, TBL22, AT1G50270, AT2G10040, PME5, GLR2.8,
SPL5, AT3G53965, AT2G42180, RAD4, AT5G52780, AT1G50630, AT3G59440, PHB4, AT3G01690, AT1G49832, AT1G77480, AT4G12160, AT5G09430, AT1G15760, MPK20, AT1G11110, NAC047, AT2G37800, MIR164a, AT1G53543, AT4G19610, AT3G61680, AT4G28570, AT5G28463, AT3G20710,
AT1G67865, TRM3, AT1G33530, AT1G42120, AT3G03290, PAL1, AT5G53588, OPR2, AT4G14190, CID11, AT4G03010, AT1G65140, AT1G26270, AT5G16300, AT5G58820, AT2G24370, ROXY2, GSL09, AT3G19940, RTFL10, AT4G24700, AT2G15850, AT3G22730, AT3G27327, AT2G23808,
AT2G47820, JAZ6, AT1G76940, CYP71A25, AT2G17580, AT3G20270, MPK5, DMS3, AT1G41930, AT1G28690, HDG7, AT2G36295, CMPG1, EGL3, CNGC8, AT1G14686, AT1G50390, AT1G26160, EXPA24, AT5G51360, AT2G05935, AT1G18382, AT2G29800, AT2G19910, AT4G05494,
AT5G63440, AT1G17430, ARI6, AT3G19000, AT2G14500, AT1G62090, AT3G49150, FQR1, BHLH32, AT1G19840, AT1G06900, MUB6, CYP78A9, AT1G30757, AT5G51130, AT5G31122, AT1G27008, pPLAIIIbeta, FRD3, AT3G56600, AT5G53740, AT1G56080, SIP4, AT5G02540, AT5G61620,
AT1G14040, AT4G39955, AT3G57540, ATL3, AT1G62760, AT1G30940, AT1G59550, SULTR3;2, AT5G22490, MKK10, FKBP53, AT2G39040, AT5G06180, PAP28, ICK6, AT3G59052, RBCS2B, AT3G42713, AT1G80250, MSL6, FLS2, ALY3, AT1G29060, AT3G57680, AT5G49790,
AT1G62820, AT1G42300, AT2G35390, AT3G13010, EXL6, AT4G31615, AT5G02140, AOX2, AT5G63900, CZF1, AT2G29620, AT4G36850, CYCD4;1, SDD1, AT5G45095, AT4G36560, AT1G47300, RH8, AT1G11125, AT4G31880, AT1G51000, MYB49, SWI1, AT2G24700, AT5G11470,
sks11, AT1G52220, AT5G33360, AT5G33806, AGP14, VAP27-1, AT1G17130, AT2G27420, AT1G10040, AT2G09994, AT4G04972, IQD30, AT1G72490, ORP3C, LRL3, RUB3, AT5G36080, AT3G49840, FUC1, BCS1, AT3G60972, AT3G03510, AT3G21120, FBS3, AT2G45730,
AT2G37110, AT1G50220, AT5G58840, AT3G25030, AT1G21470, AT2G02900, MYR1, AT3G02400, AT3G07025, CIA2, PIP5K2, CPK26, AT1G68230, AT1G65170, AT2G33710, AT4G32820, AT5G39460, SRFR1, ERH3, AT5G65274, AT5G37650, BIGYIN, AT4G30050, AT2G37320, AT1G13310,
AT1G66010, AT3G42645, AT3G18250, BGL2, AT3G51325, ML4, GLIP1, AT3G56275, AT2G13590, AT3G23390, AT1G76780, NAC086, AT1G72180, AT5G03810, BI1, AT2G03915, CDKB2;1, CAT3, scpl17, AT5G46000, AT1G15670, CER7, AT2G10530, APL, AT4G19410,
RBOHA, AT4G09070, AT5G49990, AT3G21040, TUB1, PKT4, TRM27, AT4G35030, AT3G43130, AT5G26300, SNRK2.3, AT3G07820, AT2G18340, AT2G29970, WOX2, AT4G26190, AT5G42010, AT5G49580, AT1G49960, AT5G66755, AT1G65690, AT2G15815, AT1G55880, AT1G29560, AT4G36420,
AT3G25485, AT5G31884, AT1G21080, AGP41, AT1G19260, TRFL9, AT5G37000, BCAT7, RLP54, AT4G32670, AT1G17620, MYB42, AT2G17845, AT4G33780, OFP9, AT2G17000, AT5G24370, AT5G11990, AT5G35045, AGP27, AT5G14980, AMY1, AT2G36110, AT1G62880, AT1G78990,
AT3G45577, AT4G19550, BBX10, AT1G70650, AT2G28780, AT5G47950, AT4G06546, AT5G19095, AT1G12500, AT1G18191, emb2170, AT5G28730, SBE2.2, OFP17, DUO3, AT1G62920, AT4G29250, TGG2, ABCC7, AT2G39210, AT1G56380, NAC016, AT5G03390, ETR2, CRF7,
AT4G10620, AT5G26220, AT3G25597, IGMT2, HSF4, AT3G50520, SAUR15, INT2, AT4G08740, IMPA-2, AT2G19090, AT1G54640, AT5G28469, AT2G47360, sks12, AT1G67365, WRKY48, GATL7, RTFL11, AT1G13609, AT1G05615, AT2G44640, AT5G25800, AT3G57100, PP2-B11,
AT1G43910, CYP707A3, XIF, AT1G22660, AT2G18196, AT1G56400, AT5G10970, AT4G06646, AT5G51510, AT5G27510, AT1G74360, CYP71B36, AGD8, NRT2.4, LECRKA4.2, AGP12, AT5G27870, AT3G58430, SYP23, AT1G68660, AT1G60400, AT1G64300, AT3G52830, AT5G26330, AT3G12965,
LLG1, PDF2, ETT, GDPD3, AT3G05390, AT2G19180, AT2G39590, AT4G33230, AT1G65920, AT3G25480, AT4G37510, AT3G44605, AT5G61360, PUB54, AT4G01516, AT5G42568, AT4G35985, PUB26, NFD4, AT1G12870, GDI, AT4G31150, XIG, LCV2, AT3G62890,
AT1G23300, AT5G20600, PUM13, AT4G06565, CYP94D1, AT5G52050, AT5G66080, CYCT1;1, AT1G78720, AT2G03972, PERK5, RABA1c, AT2G07635, AT1G23830, AT5G46270, NIK2, ARAD2, AT1G04350, MYB81, AT2G40130, AT2G04940, AT5G17600, AT1G21260, AT5G23920, AT4G04545,
PAL3, AT4G29700, XIE, AT5G24390, AT2G16760, SR1, FLS6, AT4G06494, FAH1, AT4G16045, PGSIP4, sks16, AT5G04730, TDR1, TXND9, ACT9, AT1G52620, AT1G23070, AT3G26720, IRX3, UMAMIT14, SUVH3, AT4G18450, AT1G48730, SNF7.1,
KEA2, AT5G28480, AT4G39530, AT5G24650, AT3G15220, AT4G18500, AT5G03750, GIL1, CXE16, AT5G49610, CRK16, BSK6, AT2G28590, NPY4, SVL3, AT5G50860, AT3G61035, SK7, GATA23, AT5G53030, AT5G32925, AT3G60560, PnsB1, AT3G49440, RHS18,
AT4G17800, AT3G29156, AT1G27860, MBD3, AT2G13460, FBA2, MYB50, AT4G34330, AT5G42203, AT4G23500, PLIM2b, emb2204, SCPL32, AT3G62620, AT3G57020, AT1G31990, AT5G63930, MGT5, PI4K GAMMA 1, AT3G01350, AT1G12650, ddf2, COPT3, ABCG39, CIP8,
NRPB6B, AT4G06654, SK16, AT5G05140, AT2G25520, ORC3, AT3G14855, AT1G76920, AT2G46850, AT5G03640, SCC3, AT4G22770, BLH5, AT5G24210, AT3G09320, LTL1, ALDH2B4, AT5G18550, PLIM2c, MAKR4, EDS5, AT3G42886, HB30, AT2G31560, RDR1,
AT2G14415, AT4G07990, AT2G05820, AT5G37445, AT5G48570, AT5G11660, AT2G18840, ABCB17, AT5G45280, GLX2-4, AT4G28380, AT5G25340, AT3G22723, AT5G28285, AT5G37732, AT3G62310, AT3G06778, AT2G45390, AGP21, POLD2, AT1G11240, HAI1, AT1G53163, AT3G11600, AT3G33030,
LRX1, PR5, PMEPCRF, AT3G04270, AT3G25572, IRX12, AT3G24465, AT4G13120, TRM30, AT3G27150, ZFP3, AT4G16100, AT4G01790, AT2G18630, SERAT1;1, AT3G15720, LAX3, AT1G24530, AT4G06510, MAP3KA, AT4G22265, AT5G50460, AT3G14240, DCL1, MEE32,
AT5G07090, AT4G10290, AT2G41750, AT3G47030, AT3G14981, MIR822, AT1G62695, AT5G35460, AT3G60957, RAC2, AT5G23510, AT2G44670, CYCJ18, AT1G10340, HB24, AT5G66430, CRK27, CSLA07, LHCA4, VFB2, AT1G78190, AGL21, AT5G03130, SPHK2, AT3G48550,
AT5G56880, AT2G47670, PLDGAMMA3, AT2G26865, LCR67, AT1G17345, CEL5, SWEET8, HHP1, AT5G44260, AT1G35050, PIRL1, LCR71, AT4G09450, AT3G18170, AT1G49390, AT3G46890, AT1G48422, AIRP2, AT5G35200, AT3G24460, AT1G53820, AT4G22030, RTL2, AT5G63130,
BR6OX2, AT5G42850, AT2G46140, LCL1, WPP1, AT2G29790, AT1G56140, AT3G32115, AT3G43251, AT5G45240, AT2G42730, GME, AT5G59960, AT4G39780, KAT5, SDG2, REV, CB5-C, AT5G52420, AT4G24977, AT3G29060, AT3G26930, AT4G37690, AT4G01290, AT5G42210,
AT3G18570, AT3G02620, AT5G16720, AT2G17060, VPS9B, AT5G47290, AT2G24960, AT4G37710, AT3G10680, LCB1, AT5G13620, GATA4, LPAT4, AT2G17850, AT2G27180, AT4G27640, SK13, IAA1, AT1G04470, LSH5, AT1G33000, ProT3, AT4G13100, AT2G40520, AT2G04520,
RHD4, AT1G78030, AT1G34580, ENODL14, AT3G50900, GALS3, DRP4B, AT1G03720, LAC5, AT1G75640, AT2G27750, AT5G60700, AT3G51390, AT3G58920, AT3G63020, SOM, AT2G16405, FLA7, PUX3, AT3G15115, AT1G34060, EXO70H3, AT1G43775, AT3G42150, AT1G20270,
AT3G29725, ROXY1, AT2G38840, AT5G05310, CYP708A1, AT5G53100, AT2G12890, PAP25, AT1G09870, AT1G72760, AT1G17910, HMGB3, ARF23, ckl10, ACAT2, AT3G49890, AT2G02170, AT1G42480, AT3G22421, AT1G44790, AT5G27480, AT1G55175, TAT7, AT1G30925, AT3G14520,
AT1G73480, AT3G25970, AT3G16600, AT3G58250, AT3G13226, AT1G35040, TBL16, AT4G10300, IAA33, GLL22, AT2G39865, AT4G06496, AT1G21400, AT4G32780, TRB1, AT4G22960, NADP-ME3, AT2G03200, BBX9, VOZ1, AT5G42930, RAV1, Cand6, GPK1, AT5G46105,
AT1G31450, GUT1, ABCC12, PDE247, TBL20, AT1G55265, AT1G75960, AT1G71140, MCM10, AT5G43770, AT2G36700, AT5G05070, AT3G45110, AT4G00920, RAPTOR1, AT1G66890, AT4G07950, AT2G40820, NAC041, LYK3, AT2G45126, AT3G02810, HEMA2, RPP27, AT5G58100,
AT1G12000, AT3G32445, NPC3, AT5G21050, GSTT1, NAC077, DWF4, RLP49, AT1G23180, AT3G44796, AT1G34095, BRL2, AT1G28260, AT3G01660, bZIP1, PHT1;7, AT1G73655, SHS1, AT2G06240, AT3G57950, TIP1;3, AT2G12590, CCP3, AT5G27230, EXPA9,
RAB28, AT4G31010, AT1G02650, UDG4, PSF2, CBL2, AT4G06680, CHX10, AT5G43400, AT2G02830, RLK, MIR393b, AT1G23570, AT3G62380, UPL1, AT1G56120, GSTU2, EMB3012, IAA11, AT3G58410, AT3G47980, GDH1, UBC33, PTR1, AT1G61330,
AT1G13195, AT1G75260, AT5G34602, AT1G14120, MYB70, AT5G42223, AT1G75280, AT1G30680, AT2G13335, AT5G61490, MBF1C, AMY3, ZF14, AT5G04000, WRKY51, AT5G39890, AT4G19740, 5PTase12, ABCI9, AT1G40105, AT3G23880, AT2G03250, AT5G56544, TIL2, AT2G34820,
VND1, AT2G37840, PP2-A3, AT3G26010, AT2G19350, AT2G23870, AT4G19510, RGP3, emb2731, HMA5, AT5G51105, AT4G04405, ENODL18, NAC046, AT5G03858, AT3G54980, AT5G11820, MPK19, CYP71B37, AT5G57640, AT5G41250, AT1G29500, AT2G43860, AT1G31300, AT5G45276,
AT3G10990, AT4G26980, AT5G35170, AT3G16880, ALDH5F1, AT5G67540, AT1G29450, AT1G50680, AT2G06560, RUP2, MIR319a, AT1G56090, AST91, BON2, MCT1, AT4G30250, FOLB2, PANC, AT1G61090, AT5G36260, AT3G05600, RHS12, CCR3, GCT, AT1G51870,
SEU, AT1G75261, AT1G26610, GPAT1, AT3G21680, AT5G28295, AT5G66720, AT5G57100, AGL41, AT5G57480, TES, AT2G20010, AT3G20975, LCR60, SDH7, AT1G49250, AT3G56590, AT1G09812, LUP5, CSLA02, AT1G26640, AT5G35950, AT1G76360, DMR6, MRN1,
AT3G58880, GATL10, AT1G50930, AT5G35250, APY1, AT1G20430, AT4G39795, AT3G05220, AT1G37000, AT4G24070, CESA4, ARPC1B, AT4G08910, SUT2, AT2G24645, AT2G19796, AT2G42480, AT1G70640, CYCD3;1, AT2G36355, BGLU15, AT5G67040, AT4G22850, AT3G23460, AT2G38010,
ELP6, AT4G15061, ABCD1, AT5G56368, SCPL34, AT1G03620, AT1G13630, ABCG23, AT5G20170, AT1G24580, AT4G16155, AT5G32595, AT3G62010, AT2G27790, AT3G48900, RIC2, PIP3, AT1G64850, iqd15, AT3G13229, AT3G50300, AT4G20080, AT2G36710, AT4G18282, AT2G26850,
ADPG1, AT3G55810, AT5G50175, AT4G27620, AT3G54040, AT5G24350, AT4G08400, AT5G38810, AT5G48550, cPT9, AT1G80030, AT4G25235, AT1G68780, SRP2, ARF4, AT2G42300, PROPEP5, CIPK23, AGL92, BAS, AT1G12810, AT1G52490, AGL102, CLL1, EXL4,
ELIP1, AT4G22758, DGL, HSD5, AT2G17050, AT1G47480, AT4G04410, AT3G51220, AT3G13930, CP1, AT5G40910, ZFN1, AT2G41380, LCBK1, AT1G14518, AT4G19450, AT2G23680, PSAG, AT2G07510, AT2G32750, THY-1, AGP6, AT2G10340, AAP3, ATSMC2,
UBQ8, AT4G07720, ARR6, AT4G17670, AT4G03380, AT2G03810, CSLB02, PGL1, DPB, AT2G19920, AT5G35753, ANX2, TRM10, AT1G56670, AT4G03290, ACS2, KRP6, AT3G44760, AT1G78620, AT4G37860, AT2G15730, AT2G02890, AT5G29031, AT1G63295, AT4G01640,
AT4G15980, AT4G36988, AT1G10810, SCO1, AT3G52320, Fh5, AT3G13277, AT5G39532, AT3G28610, AT4G39020, AT3G23255, AT1G10790, AT5G67460, AT5G55410, AT4G17150, AT3G27200, VLN1, AT2G44390, AT2G38510, MYB25, BSU1, AT1G53640, GGPS6, AT5G38250, AT2G13500,
DELTA-TIP, AT5G17360, RPS11-BETA, NF-YA3, AT1G48080, AT5G16610, AT4G30910, ATXR6, AT5G38850, AT5G47306, AT2G01372, AT5G25170, AGL103, AT5G37540, AT2G17190, RPL23AA, AT4G07803, AT5G35732, AT3G29779, AT2G36815, AT2G07213, AT2G20970, ASE2, AT5G55520, AT1G33700,
AT1G48830, AT3G18450, AT2G04790, AT2G21550, AT4G32924, NPY5, AT3G60060, AT5G24790, AT5G38020, CAD5, AT2G19460, AT5G44940, AT2G33320, AT2G05970, AT2G37750, RGE1, AT1G22230, AT5G39230, RPD1, YUC7, KEG, AT5G10350, IAA14, AT3G43867, AT3G15055,
AT4G16360, XPO1A, AT5G58660, AT2G40250, AT1G46192, AT2G36580, AT4G30450, Cand8, PETC, GA1, PFK7, AT4G18255, AT1G36420, AT1G35120, AT5G46310, ABI4, AT3G58730, AT2G35900, DGK1, AT2G32360, HIR2, BGAL5, AT1G19020, YUC8, PHS2,
RGF2, AT3G44590, HSF3, AT2G01175, OPR1, AT1G28281, AT2G34360, SPL7, AT1G19710, TAF11, CYP82C3, CRK37, AIB, LEA, AT3G45310, BTS, FEZ, AT3G03140, AT5G64735, AT2G46420, SRS, IDL3, AT5G09300, PGP10, AT3G57280,
AT1G22600, AT1G30170, GSO1, AT1G70390, AT3G13820, AT5G39850, AT5G35230, AT5G48130, AT4G03340, AT5G47818, AT1G72800, AT5G59770, KNAT3, TPL, AT1G69160, RAB8C, AT2G34010, AT1G04500, AT5G36160, LOX1, AT3G25450, AT4G36390, CYCB1;4, MAK10, AT3G43622,
AT3G16350, AT4G28811, AT3G58450, TSK, AT2G23270, MYB64, ATSAC1B, AT1G27385, RING1A, CLC-A, ILP1, AT4G07806, AT3G46950, AT1G59850, CYP706A1, AT3G63003, FDH, FYPP1, AT3G29037, CIPK20, NF-YC8, AT4G13360, KNAT2, AT2G27440, CRTISO,
AT2G44830, AT4G05587, AT5G17720, LYK4, ACR8, AT3G17410, ARV1, AT2G15330, AT3G46690, XCP1, AT1G61880, JAZ3, AT2G16960, AT5G49320, HAG1, AT3G32925, AT3G07570, UVR3, AT1G69790, AT5G44345, MYB46, AT5G13181, MYB17, AT2G10430, CW9,
AT5G38565, AT3G44093, MIPS2, AT5G12110, ZIP4, AT3G22150, AT2G16450, TPPJ, AT1G80290, AT1G03990, MMP, AT5G35660, AT4G32960, PTAC5, AT5G44360, AT5G43403, AT5G57760, AT2G05786, CIPK3, REV3, ATRER1C1, AT5G54760, AT3G48710, AT1G62225, AT1G32740,
AT1G02020, ST4C, AT5G54950, AT3G07070, AT2G29360, TOC75-I, AT5G37250, UMAMIT28, AT1G16515, AT1G54950, RFI2, CLE26, AT1G49210, AT1G76980, BLH4, CYP88A3, AT3G50190, SUC6, AT1G76590, GLR2.4, SKOR, CBL8, AT5G41490, AT1G68390, WIH3,
SUC2, AT2G05320, AT1G51805, AFH14, AT2G13230, RDUF1, MPK1, ENODL5, ISI1, AT1G19400, BGLU47, DGR1, AT3G25719, AT4G22490, AT1G79620, AT1G67460, FH4, AT2G22520, AT4G09860, AT4G05071, AT1G71280, AT4G37100, ENDO5, AT3G21670, AT1G05430,
P5CS1, AT4G25320, AT2G24310, AT5G38192, AT5G58300, AT3G30714, TUB6, AT4G13210, RABA4B, AT5G37920, AT5G20260, AT2G03690, AT1G66900, AT4G01735, AT1G65570, AT1G14300, AT1G79245, CYP94B1, AT1G23710, sks18, AT5G48710, AT2G10660, AT3G20280, AT2G17740, AT2G22270,
KCR2, GUS1, AT3G58520, AT5G28894, AT5G13260, AT4G21950, AT2G41050, AT2G21780, MIR858a, AT5G54460, HDG11, SSI2, AACT1, AT5G62970, PERK10, AT3G60270, GHR1, ABCG12, AT5G51320, AT2G37540, AT4G31320, AT2G29160, SUMO2, AT2G34380, AGF1,
IMPA-1, AT3G61920, SKU5, CSLG1, AGK2, AT3G10750, ACP4, AT2G45520, AT1G63010, AT1G27570, AT2G20625, SD3, ESM1, AT3G10350, AT1G32880, RDM1, AT4G26880, AT5G57960, AT4G17565, AT4G19360, AT1G34110, AT3G07810, MYB85, AT3G51130, AT4G08695,
AT2G13990, AT5G50910, AT3G13525, MAP2B, IDD16, AT1G72920, AT1G66940, AT5G53815, ICK5, HB4, NTRC, AT4G11730, HA2, BGLU2, AT4G27610, APX5, RRF, RKL1, AT4G22320, AT3G05470, AT4G14251, AT3G53990, CP31B, AT5G17580, AAR3,
SEC3A, AT2G31751, ADC2, AT4G20160, SHH1, AT1G29475, AT5G48370, ALDH3H1, CYP78A8, LCR54, AT1G78280, CAB2, PHS1, AT5G49120, AT5G56040, AT1G30250, AT5G18390, LBD16, ARO1, GATA6, AT5G57580, AT1G75510, AT2G16880, AT1G32700, AT1G33265,
DRS1, AT5G51890, RBK1, LOG4, AT5G35110, AT2G29670, CDS5, AT5G17900, AT3G05935, EXPA14, ATXR2, MYB30, TMKL1, AT5G14020, RUG1, AT3G21010, AT2G16220, AT1G61960, AT2G43340, TAF14, TTN1, CYP78A5, AT3G14360, AT2G44255, AT1G60060,
AT2G04036, CYP71A13, GPX6, AT4G10530, AT3G31068, AT3G46340, NPH3, AT3G49305, AT1G44120, XIP1, AT2G06908, AT5G24940, DG1, AT3G14120, WRKY17, AT3G21910, CDPMEK, TOPP9, AT1G58120, AT5G35603, TRM22, AT2G31271, HLS1, AT2G44410, HCC1,
CCH, AT2G19880, AT3G54000, AT1G23770, ECT6, AT5G57510, PLL5, AT5G51560, AT5G07340, AT5G52410, NUC, AT2G41360, AT5G49090, AT5G44418, AT1G02070, AT4G32230, AT2G01031, AT3G60238, AT1G52315, AT1G67130, AT3G60328, HAT2, CORI3, AT3G30875, AT3G05460,
CST, MTM1, AT2G44760, TT5, AP19, IRT3, WRKY61, MLO15, AT2G26490, AT5G11730, AT5G04910, DGS1, AT1G58090, AT4G18970, AT1G67270, OFP1, ABCB1, AT3G50674, AT2G02660, AT2G16380, AT4G09150, PPa5, AT3G22030, TBL24, AT4G12735,
AT1G36936, PAP18, AT4G36680, AT1G47885, AT1G30790, AT5G60350, ADK1, AT4G12450, PP2-B2, MIR399c, AT2G45940, AT4G06676, RALFL29, AT3G29774, AT3G56760, PIN8, UMAMIT4, PPa1, AT3G33163, AT5G14560, AT1G07050, AT5G43455, AT2G46375, AT3G61790, TGA7,
AT1G03106, AT5G67140, AT5G03460, AT3G28160, GAUT14, AT5G20810, bZIP42, POLA3, AT5G02640, SKD1, AT1G22420, OTP85, AT3G10320, AT5G24205, AT5G35160, AT1G51840, AT2G28140, CPL5, MRH6, DGK6, AT2G34740, GATL3, AT5G15700, AT1G27461, GUT15,
AT3G59680, UGP2, AT3G54310, AT5G08110, PLP5, AT1G29240, AT1G20240, AT5G03620, SYP61, scpl28, AT2G18890, CYP709B2, MYB104, RCI3, AT1G78640, PSK4, ROPGEF5, XTR6, CCP2, RAN-1, AT3G09100, AT2G34000, AT5G15550, AT5G44690, AT2G43745,
AT1G34420, CNBT1, MCM9, AT3G61330, AT3G05350, AT2G44000, AT4G18540, AT4G31110, AT3G62529, AT1G76705, AT3G15330, KOB1, AT1G51900, AT1G17820, AT2G25185, CESA1, AT1G01830, AT3G07930, AT3G53810, RPP5, AT4G31470, AT4G24480, AT4G09430, AT4G16330, MSR1,
AT1G04910, AT4G05265, AT5G49525, MSRB7, TTN5, AT3G25577, MYB55, emb2444, MSL9, AT2G41170, MYB52, AT2G44370, GSTU5, AT2G28605, AT2G05750, NIT4, SNG1, RWP1, AT2G44940, TOPP8, AT1G12390, PSAD-1, AT3G01490, AT2G37820, AT4G12090
